# anhidrotic

Organism: Homo sapiens
Source: Harmonizome dataset GeneRIF Biological Term Annotations
Set type: biological term
Association: gene-biological term associations from literature-supported statements describing functions of genes
Measurement: association by literature curation

Genes (9):
TAB2, IKBKG, CHRM3, EDA, CYBB, TRAF6, NFKB1, NCF1, MAP3K7
